Organism: Arabidopsis thaliana
Source: AGRIS AtRegNet

DAP-seq targets, PMID 27203113 (1629):
AT5G17262, AT1G69030, AT2G28140, AT5G28667, AT4G10970, AT1G63290, HSA32, MIPS2, AT4G13010, AT1G01240, AT3G09690, AMY3, CALS1, SIP1, AT3G31370, AT1G64385, PRMT11, CBF2, AT3G46490, MYB2, AT2G24440, AT3G27470, RAD23C, AT3G52110, CYP86A2,
AT1G02810, ZKT, AT5G23280, MCCA, AT4G17080, HIT3, AT1G12600, AT5G01210, AT3G20170, BUD2, AT1G27671, MYB41, AT3G12502, AT3G17365, AT3G09540, AT5G15500, AT3G45450, AT1G60060, FLA2, AT1G73390, AGL67, AT3G06590, EPR1, AT4G38950, COR314-TM2,
AT5G50460, AT1G47980, WAVH1, CSP3, RVE2, AT3G08885, NRT2:1, AT2G46640, CTR1, PERK14, ATLP-1, AT5G57790, FDH, AT5G15000, KP1, AT3G44757, AT4G02110, PHT1;8, RTFL16, AT5G17750, AT3G43320, LRP1, AT5G18610, AT2G40120, AT4G26450,
HTB9, AT1G07870, RD21A, AUG2, AT4G03437, AT1G72510, MPK20, AT2G21960, PSBR, AT5G04090, AT4G12432, AT1G60200, AT4G03010, AT5G49700, TPPH, PP2-A15, RLP16, AT3G23700, LRL1, AT4G25870, AT2G41810, AT2G28790, iqd15, TOE2, MIR165a,
AT5G10190, GBF3, AT4G15390, AT3G33058, AT2G42750, bZIP44, AT5G43830, ADF3, AT3G61290, CKX2, FAO3, AT3G53040, AT4G40011, AT1G52615, BNQ2, AT1G26665, AT5G48430, AT5G65320, FBA1, AT5G25280, AT5G52430, SKIP1, BOR5, AT3G56580, LHCB6,
BAG2, AT1G78910, AT4G24480, AT5G59080, AT2G16220, AT1G54850, EXPA14, AT5G01740, ACX2, WAG2, AT1G53025, BAM2, AT2G44500, AT4G26810, AT5G52980, AT4G10940, AT4G09432, MAPKKK16, AT5G23170, AT5G54760, CH1, YUC5, SAC8, AT5G45690, AT5G57391,
AT1G68300, AT5G54530, AT2G24550, AT3G17950, AT3G57830, CDF3, PHO2, AT3G20898, CAT2, MAKR1, SMT2, AT2G29210, SDG11, AT5G15120, AT4G30830, PEX12, AT1G71695, WAG1, NIA1, RBCS1A, TAF6B, AT5G10070, RAB1A, AT5G39350, AT5G11090,
GTE8, AT2G35880, EX1, AT5G37250, MIR842, AT1G25510, AT5G47590, AT5G58800, UVR3, AT1G27420, AT5G51560, AT4G30620, AT5G67140, 4CL1, AT5G50150, SIM, AT3G56140, CAO, AT3G05460, MYB94, AT5G61997, HAT14, AT5G52960, ANAC026, AT5G61190,
AT3G56600, AT1G72820, p24beta2, AT1G49990, DAU2, AT2G36630, PRR3, AT4G20040, AT5G36260, AT1G24530, AT2G21720, IQD18, AT1G12030, AT2G03250, AT1G48100, CCR2, AT2G25720, AT5G27460, AT1G33420, ATL5, GGPS4, MEE31, AT3G52800, PETE1, STY8,
AT3G61900, ATH13, AT5G44060, ERF8, AT1G53560, AT1G19680, GAE1, AT3G61160, AT1G54095, SDH2-3, HB4, AT2G01580, AT1G36925, TIC, MYB112, MYB77, HDG8, AT2G42350, LPPepsilon1, RLP1, AT5G40490, XTH9, AT1G27000, GT2, AT1G56220,
bZIP, AT3G43540, PIMT2, AT1G12630, ZAT6, NCRK, LAC1, AT1G03050, ERD14, HVA22B, AT3G24640, AT1G63720, CHAT, NdhL, CAM8, HA3, TIM10, HAI1, CYP94C1, AT4G38060, AT5G66580, FUT4, ERF6, BBX14, CYP78A8,
AT5G15950, BZO2H3, AT3G16850, AT4G03300, AT3G02960, SUFE2, AT4G09060, LPA3, AT1G11670, AT4G37220, AT1G28540, AT3G14870, AP2, AT2G40600, AT5G64780, AT5G61530, CYP702A8, AT1G33590, XTH6, AT4G37480, AT5G01260, AT2G23755, AT5G17165, AT2G22080, AT2G20724,
RHA3B, TOC132, AT5G35860, AT5G20740, AT3G06570, SIP2, CS26, MRH1, KCS1, PEN2, UCP5, CALS5, TOC1, ATL6, AT3G54500, GLIP4, AT2G47560, AT5G01881, LHCB2.3, AT2G14940, EXPB3, AT5G02580, BAK1, AT4G31510, TAF14,
PRA1.A3, AT5G02970, AT1G79780, AT1G31310, PME3, ZIFL2, UPL4, AT4G33550, DEAR2, CYP81F3, NYC1, AT5G27280, MTHSC70-2, AT5G57610, AT5G45660, AT3G50625, AT5G13090, H2AXA, AT5G18920, PTF1, GEA6, IAA18, NPY3, GTL1, PI4K GAMMA 7,
ABCI19, AT1G20230, PYE, TPPD, AT1G68650, NGA3, AT1G75770, AAE7, PTAC16, AT5G17350, AT5G46390, NAC2, IQD22, AT1G14430, AT2G39710, BUG22, PIP2A, SHL1, SRG3, AT3G18170, AT5G15190, AT3G13670, AT3G17250, LTI30, EDL3,
YLMG2, SS1, CYSA, AT5G39520, pPLAIIIbeta, PSBP-2, AT1G28680, GATA13, PLP9, ERF2, SKIP16, GA2OX4, AT1G74730, HLS1, CYP94B3, AT4G29103, AT2G03810, AT3G49070, SRS4, WRKY48, DFL1, RKP, ATS3, AT1G68440, AT2G44660,
AT1G78995, iqd32, LAS, AT3G50860, SAG29, ECA4, TBL36, AT1G80555, GBF2, AT2G27940, AT1G69570, AT4G36860, AT4G16155, WRKY28, CLS, AT3G56330, UNE11, AT3G57540, AT4G29905, AT1G15670, AT1G02816, HON5, ECP63, REN1, AT5G47225,
AT3G59200, AT1G59970, AT4G39700, AT3G14595, SUC2, AT3G49790, TTL3, WES1, AT2G34620, AT1G30720, AT3G22410, ATCTH, XXT5, AT3G50665, AT3G18060, AT2G26520, UGT71C2, AT2G36571, Cpn60beta3, PSBTN, AT4G02005, IRX15, AT5G27800, AT3G49140, AT1G16510,
AT1G12570, AT1G33600, AT2G18360, AT3G22970, AT3G48390, AT3G60540, CYP86A7, LOH2, AT4G35850, AT3G44770, SGR9, TIN1, DREB2C, AT3G61260, AT1G76290, PPD1, PDC2, AT2G07704, GRXS13, AT2G36220, BRU6, AT5G43770, PRN, ATG8G, CCB3,
AT2G03980, XBAT33, AT1G59860, AT5G16120, AT1G21440, AT5G39530, AT3G13510, MBD4, LYK4, AT4G14622, NGA2, AT1G19840, AT3G26770, AT5G62890, BAS1, AT5G04960, RHL41, NDA1, AT5G56530, THA1, AT5G15175, AT5G65100, AT1G11480, ERD10, AT2G13460,
AT2G13115, GolS3, ABIL1, AT3G26935, CYP78A7, AT1G51355, AT1G67340, NF-YB5, NAM, EXL4, AT5G47400, HPR, AT1G75810, RGF6, AT1G15175, AT5G41900, AT1G64618, AT4G09745, FLC, ARI6, AT1G75590, TET3, AT3G27680, MAX2, CAC1,
AT3G01350, AT3G48950, LCR5, AT4G07334, AT2G46420, COR413IM1, AT1G15140, G2484-1, MAN7, AT1G27100, AT1G56710, TBL42, AT5G55660, AT1G14345, HB21, AT3G51440, AT1G02670, AT4G26820, DELTA-VPE, AT3G13310, AT4G10500, JAR1, RLK, AAE5, AT1G75490,
AT5G04880, AT5G47380, SWI1, AT1G08170, AT4G39140, AT3G18350, AT1G15330, AT5G17980, AT1G76440, MKK10, GSTF12, AT1G61890, AT4G26120, AT2G28730, AT3G51200, TKL, TPC1, ARA12, AT5G37710, AT2G47440, AAE14, PSAN, AT5G42570, MYB108, AT3G50290,
GTE7, ADT4, MAPKKK18, HIS1-3, ETFQO, AT4G08330, UGE1, SYN2, AT5G27238, RABA4a, IPT5, MBD7, AT5G06220, Lhca5, AT3G29720, MYB105, AT5G59990, AT4G37240, HGO, AT3G50690, AT1G18360, AT4G08022, AT3G14205, AT3G18950, AT3G31910,
AT1G75530, AT1G15290, GAMMA CAL2, AT1G24010, AT2G40400, ZFWD1, ADK, AG, AT5G03220, AT3G61010, AT2G35605, EPC1, AT2G41710, AT2G43240, AT2G28200, CYP86A4, AT1G22490, AT5G52410, BBX27, ILP1, LBD41, MRL1, DDL, AT1G07795, ABCC13,
AT4G17975, LAC8, WRKY2, GolS10, CMPG1, UXS3, PAP9, AT1G51400, AT2G47710, AT3G20340, CYCB2;3, AT2G03937, AT3G24180, AT2G37478, AT1G01250, ADH1, AT2G40008, PGSIP5, AT1G23040, AT1G33785, HK5, NF-YC9, PSAH2, AT2G42760, BGLU44,
PAO5, AT2G28980, NST1, HB53, SUE4, CKX4, SQE6, AT2G03080, CNGC3, ARF19, PIN4, AT5G51110, BBX29, AT1G77855, PIRL8, GLYI4, MYB99, AT1G75388, CP1, AT3G59940, ABCC5, CDF1, ARF3, AT5G55640, AT5G16410,
AT1G13370, AT3G55390, ATL8, AT5G41460, EMB2766, ZF3, HB22, AT4G20730, AT3G14067, GPT, AQI, DOF1, AT3G25240, YCF37, AT2G07000, AT5G63380, AT1G18740, AT4G00305, AT2G25625, TCP4, AT1G77280, AT3G47610, AK-HSDH I, CDF2, AT1G34420,
AT1G28395, AT2G06980, AT1G04040, AT5G64980, AT1G03520, AT4G00695, ckl4, AT1G35980, scpl20, AT1G12850, AFP1, AT1G03440, AT3G58450, ZIP2, AT5G63520, NAC007, AT1G63040, AT4G10730, AT2G05970, PSBQA, DHDPS2, AT1G73875, AT2G44430, AT3G17770, TLP-3,
HB-7, ASG4, VAMP712, AT3G13270, SBPASE, AT5G45580, AHL22, AT1G52320, RSH3, AAE17, BLOS2, PEX11D, GRP2, AT1G43886, AT1G68500, AT4G16680, AT2G36430, AT1G53400, OTP81, SRF3, ACR1, ILR2, CRA1, FRS10, AT1G71350,
AT3G44080, AT4G16640, E13L3, ALDH5F1, AT1G21770, OFP6, AT3G29075, AT2G04047, AT5G60190, SUC5, CAMBP25, CYP78A9, HCF244, AT5G18320, AT5G01380, AT1G78230, AT5G18407, AT1G77370, PSB27, AT3G11920, ABCG1, AT2G06500, AT5G02950, AT1G33610, AT4G24100,
UMAMIT29, AT3G15251, GPX8, ABCF5, AT4G04632, FD1, AT1G79630, AT1G73850, APK2B, AT1G24000, AT1G44080, AT3G06750, AT4G15470, AT3G51360, NHX3, ABCG16, AT2G14840, UMAMIT11, AT1G23070, AT2G44130, AT1G74448, AT2G39950, HAM2, AT3G24190, AT1G23340,
AT1G12500, ERF15, AT3G10020, YSL5, AT2G27180, AT5G02090, COR27, GLK2, DGD1, F8H, MAPKKK15, PAR1, AT5G57700, AT1G32890, MAPKKK5, UMAMIT9, AT2G24660, AT2G34450, AT1G27330, ARO2, AT1G68810, CYP81D4, AT1G63860, AT1G03270, AT5G16340,
AT2G15020, COR413-PM1, SCPL49, AT1G77810, GH3.1, ACR6, AT4G35070, WRKY27, AT1G04000, AT1G25422, AT3G53294, AT3G16851, AT2G13080, XTH7, AT1G52330, PMEPCRF, WRKY17, AT1G54955, AT5G13260, AT2G45380, GDPD2, AT1G07650, SDR2, AT5G59740, XTH4,
AT1G31150, OFP10, AT3G16180, SYP73, AT5G66940, AT5G31804, AT4G21926, ROPGEF6, NAC3, NYE1, AT3G04000, CCR1, AT5G64735, AT5G49950, CID6, AT3G25870, AT1G22750, AT5G10740, AT1G75000, AT3G06210, AT3G11560, AT1G75060, AT2G37470, AT1G67700, APS1,
AT2G33630, AT3G51470, WRKY51, AT2G34990, AT4G37895, PABN1, PIP5K3, Tic62, SNRK2.3, AT4G34630, AT4G14720, PP2-B15, LHCA3, AT1G80230, AT2G24545, AT3G62110, AT5G67410, AT4G38810, AT5G17233, AT3G54000, AT3G11420, CEJ1, AT5G53010, AT3G23080, DIC2,
AT4G00840, HEME2, AT5G40690, AAE3, GATA2, PMT5, ATAF1, ANTR2, AT5G49370, ENODL11, FAP1, MT2B, UBC16, AT2G18540, AT3G27360, AT1G32390, AT5G65166, CHX17, P58IPK, AT1G73920, AT3G27025, AT3G33055, AT5G60680, AT3G29792, AT2G43120,
AT4G30350, PTL, CRU3, GLX1, SOM, AT2G28780, AT5G55040, AT2G04680, DGAT3, ALS3, AT3G18362, AT2G36030, AT5G57181, IWS1, AT2G30105, AT2G42290, CIPK12, AT4G00030, AT1G02070, AT5G28897, AT5G55560, AT5G42610, DPE2, CYP97B3, AT4G02660,
TBP1, AT4G32760, AT3G03440, AT3G47160, AT2G17880, AT3G12150, AT5G56100, AT4G18815, AT1G22330, AT3G14840, AT3G13980, AT4G09647, MYB102, PLP6, EXGT-A3, AT2G17590, AK-HSDH II, CXE18, AT5G05250, ALE1, XTH33, PDIL2-2, NDB3, AT3G19920, UGT84A1,
ATG8E, AT1G78990, TPR7, RABG3E, AT1G20890, SK20, AT1G22180, AT3G05260, RLP56, AT5G43100, AT2G25770, AT1G19660, AT2G29500, AT1G70480, SK21, KICP-02, ASP3, AT4G05071, GR-RBP1, CYTC-2, CDT1B, LOB, AT2G43795, AT3G59580, AT1G79150,
AT3G02390, AT5G24580, TRM5, AT5G47180, AT1G30430, AT1G31030, AT2G33180, PUP4, AT2G38905, HSP1, SAP, AT4G29980, AT5G05140, AT1G07030, AT5G60160, AT2G40350, IAA20, AT3G06868, MIR319b, CHY1, AT5G63190, AT1G11380, AT1G13670, AT2G08986, GAMMA CAL1,
Phox3, AT2G19210, AT1G75170, KINESIN-12B, CRU2, AT3G52230, UMAMIT28, CAB2, ABI3, AT1G11230, ftsh7, AT5G55507, EXLA1, AT1G75760, AT5G05280, AT5G54300, AT3G27870, AT1G22600, AT5G19390, AT5G14500, AT1G62420, AT4G16500, AT2G32320, AT3G01060, CaS,
AT4G14500, AT3G50850, AT3G63020, XXT3, OBP4, OBP3, AT1G70782, ABCB21, SMO1-2, AT1G62305, AT4G19550, AT4G15120, AT2G33160, AIR12, MYB117, CIPK19, TPP, AT1G17500, AT3G13740, AGF2, AT5G05282, AT3G54760, AT4G02940, AT3G05415, AT5G66650,
AT3G03680, AT1G05370, AT5G07090, MEE62, BAM4, AT2G36680, AT2G26380, AT3G15548, AT5G45745, RPL27, AT1G47470, FMO, HB17, AGL95, AT4G34290, AT4G31310, CP12-1, AT3G61826, GolS2, VTI1B, AT1G52590, AT3G07250, AT5G07640, AT4G38700, AT3G28430,
AT3G48980, AT2G47780, CGLD27, AT4G33080, DAA1, AT5G37490, BRXL4, CNI1, WRKY35, Phox2, AT3G56275, ETP1, AT3G09930, FH6, AT2G48160, ERD9, SAG20, ABI2, AT2G13720, EMB975, AT1G52565, AT2G15555, AT5G51390, TMAC2, AT5G63168,
PDIL1-3, AT1G68470, AT3G12210, AT2G20250, AT1G52220, GAPCP-1, FBS1, AT1G10090, AT3G53380, AT5G23930, AT2G31130, AT5G65300, AT4G18920, GSTL3, PSBO1, AT1G71980, AT1G20823, AT1G61370, AT1G11920, TRFL6, ACD1-LIKE, AT5G16110, YSL6, GATL3, ERF5,
ABCG11, FMO GS-OX4, NRT2.2, AT5G41060, AT1G32910, AGO1, SDG14, CAP1, MAD1, NUDX25, AT5G43540, KCS2, LPR1, GATA7, AT2G01023, AT2G23060, AT1G27930, AT1G30640, DAL1, AT4G29400, AT1G13640, AT4G16490, AT3G20680, ANAC087, AT2G45910,
GSTU19, AT1G18310, AT4G39720, RLP26, SPHK1, IBR5, ACR5, AT3G48515, AT5G48655, AT2G21237, PRR5, CIPK16, BMY3, ORP1C, AT1G04501, BRG3, Lhca6, AHL18, KIN2, AT3G16330, MIR406, AT1G69910, AT4G21903, AT4G29780, AT4G09830,
AT3G62260, NMD3, BEN1, AT1G13820, AT5G40670, AT1G19000, SCL8, EXPA2, AT4G13245, CXE17, PYL4, AT5G19970, AT3G07150, RDM1, MYBR1, TET2, ABCB28, AT1G69890, AT1G41790, BBX28, AT3G01850, AT2G37480, GDU3, AT1G18280, MPC,
TRM6, NPR1, AT1G22767, AT4G00700, AT2G22900, PLPB, PEPC1, AT3G58980, BAM1, AT4G31960, PRR9, CIPK20, RMA2, XND1, AT2G41160, NOL, PSB29, AT3G42434, SPHK2, CYP86A8, ABCF1, LON2, BRX-LIKE3, PSI-P, AT1G54200,
AT4G31330, AT2G43480, AT2G46630, AT2G21300, AT2G28940, AT3G28590, AT3G57970, AT2G32360, TRFL3, AT1G22403, AT5G19270, AT5G22160, NTL8, AKN2, GALS2, RBCS3B, AT5G01850, SPL, NAC069, ASG1, WEB1, GAMMA-H2AX, AT2G01550, CCD7, HSFA3,
RIBA2, AT3G56050, AT2G30230, AT2G39865, CRF3, ABF3, AT1G75620, AT1G70780, AT5G25240, FRA8, BHLH32, THIC, AT1G64065, AT1G07590, AT2G18240, AT2G31271, SBE2.1, SULTR1;2, DFR, AT3G50380, HON4, AT3G57990, AT4G32860, DAW1, PG2,
AT3G15357, ICS2, AT5G22470, CRR3, AT4G18950, IBH1, AT5G44860, HCF109, AT1G49870, AT1G78150, AGP7, GAPCP-2, AT5G53050, GSL1, BGLU43, AT1G63420, AT4G18000, AT1G70870, AT3G28705, SHOT1, GSTU9, ABCG25, AT1G44000, AT3G53850, OFP12,
AT1G75730, ABCI21, AT3G19035, STY17, TBL27, SEC22, RAB28, GGP1, AT5G23890, TPS11, RPN10, AT4G24110, GBSS1, SKP2B, AT5G06540, NAC076, RAB1C, AT3G56370, AT1G07400, SPD1, CPI1, CYP94B1, AT5G55950, AT2G11190, SPI,
LBD37, CYCP2;1, AT5G21960, AT1G59950, LSH6, AT1G21510, AT1G15150, AT2G14080, AT5G67290, AT4G02860, AT2G45720, XTH28, AT3G27910, AT1G15002, TIL, AT1G14200, AT1G77780, MDAR1, LHCB4.3, NAC057, SS3, AT5G15910, AT1G29310, QRT2, AT1G09520,
TROL, MPK5, AT3G61490, TPPF, AT5G18850, AT1G78070, EXL2, AT5G57345, BRG2, AT2G38740, AT4G36600, AT1G19330, HAM3, AT1G27470, MAF3, EXP3, RVE1, IRX14, AT5G10340, KLCR2, AT2G25430, VAB1, AT2G45840, AT4G33820, AT4G06700,
AT3G27250, AT3G54130, ZFP6, WRKY8, DIN10, AT1G47655, AT2G37780, ERD2, AT1G67785, AT4G13580, AT5G66810, PRP40A, AT3G14330, AT4G32330, GH9B16, AT1G78020, AT4G16630, IDL2, WNK6, AT3G04140, AT4G25620, AT1G20180, AT4G13530, AT5G58900, MAPKKK13,
MAP18, AT2G47670, AT4G01883, OCT6, AT2G27340, AT4G03340, EDA31, AT1G71480, AT4G33980, ABCF2, AT2G46520, YUC9, AT2G15695, AT2G39980, CYP86A1, AT1G52000, PHS1, KAT2, AT4G27657, AT4G36820, AT5G35460, NAC032, CRY3, AT5G64910, AT4G01671,
RHD1, AT5G03660, WRKY23, AT2G48030, SOL1, AT3G45180, BLH2, AT1G10400, AT1G55690, AT1G01320, AT1G66190, ACR8, AT2G09862, SFH12, AT2G32020, CPA, AT1G02074, NF-YA1, XT2, ZFHD1, NAC019, PSAH-1, AT1G14490, BT2, AT3G19430,
PYL6, BBX15, TZP, BBD1, HB40, AT3G44420, AT4G14620, AT5G12270, AT1G10350, AT4G39838, AGL33, PSAE-1, AT3G32383, AT3G22968, AT5G11550, FIM1, AT5G11460, AAP7, AT3G56360, AT4G01505, LHCA4, PIF4, AT1G71710, MUG4, NAC062,
VHP2;2, AT4G21437, PLA-I{beta]2, AT3G47543, AT5G65250, NAC066, AT3G24780, ATATH8, SWEET8, AT1G64470, RABA2c, AT5G02430, OTLD1, AT5G41400, AT5G64970, AT5G47550, AT1G21830, ATTPPA, CYCD3;1, AT5G45790, RGL1, OBP1, AGT2, AT1G62181, AT1G73120,
MGH3, MYB43, AT1G15165, AT4G38401, AT2G18876, AT5G05220, AT4G14900, AT2G22241, AT1G18773, AT4G20250, AT2G45630, HEC3, AT3G13040, AT5G16460, AT5G66050, AT4G32105, AT1G21680, NAD-ME2, AT1G28815, AT2G44940, AT3G44230, AT5G66330, LSF1, AT2G45820, LSH3,
AT3G61930, TBP2, AT5G27760, AT2G46290, SRF2, NCED6, E1 ALPHA, AT3G21781, BAG3, DIC3, UMAMIT17, ACAT2, DAD1, AT5G23470, TOM2A, AT2G16760, AT4G32020, AT5G62420, AT5G45510, OBE1, PDLP4, AT3G51990, TSPO, AT5G16990, AT3G43521,
AT1G27990, AT4G32480, AT1G18170, AT1G59740, AT1G23440, AT4G06522, AT4G03800, AT1G24580, AT1G55265, AT3G01570, PHT1;9, AT2G41090, PGR5-LIKE A, AT1G21326, EMB3126, AT5G24970, AT5G55180, AT5G42677, PEL1, AT2G21030, NFC5, AT1G75800, AT1G09980, AT2G15630, PRP40B,
FKF1, AT2G20670, CAF1a, PSBP-1, PHOT1, BKI1, BRI1, TPS7, AT3G11890, AT4G06636, DUF6, AT4G08580, MIPS1, GUT1, FBP, AT1G47970, AT1G64710, RPA70C, HCA2, MC4, BIM1, AT4G16330, AT2G07806, DHAR3, AT1G54310,
AT1G03700, CAM3, PAA2, AT4G01865

Transcription factor: bZIP16 (AT2G35530)
